macula
Danio rerio, FishEnrichr library Anatomy GeneRIF Predicted zscore

Set type: genes predicted for the term from their co-expression with genes already linked to it

Genes (37):
slit2 sim1a ctnnb1 tcf7l2 zic3 gpr151 kcnn1b pax3b nr5a1a rxfp1 zbtb16a otol1a fgf1a fgf10b hcrt foxj1a zic2a thpo snai1b robo3 pth4 mul2 cyp19a1a pcdh15a heg1
hsp70.3 neurog3 spred2b sox6 vgll4a tgfb1a fgf23 ghsra irx3b zic1 med10 tlr2
